Organism: Homo sapiens
Source: Harmonizome dataset COMPARTMENTS Text-mining Protein Localization Evidence Scores
Set type: cellular component
Association: protein-cellular component associations from automated text-mining of biomedical literature
Measurement: association by text-mining

Genes (333):
CDC42, FSCN1, MYO10, RAC1, BAIAP2, RAC3, VASP, FSCN3, FSCN2, AKT1, DIAPH3, FMN1, WAS, MSN, EZR, FN1, VCL, RHOF, SRC, RDX, MYO3A, ICAM5, DBN1, EPS8, PAK1,
NTN1, PXN, NGF, DLL4, LY6G6C, LY6G6E, WASL, LY6G5C, SRGAP3, CTTN, PLXND1, GPM6A, VEGFA, MCF2, NEXN, PALM, FRMD1, FMNL3, PKN1, NCKIPSD, PAK4, BDNF, CDH2, PLEK, RAC2,
PFN1, PFN2, BAIAP2L1, PALM3, PALM2AKAP2, WIPF3, PFN4, GSN, FGD3, VAV2, CLEC14A, CD44, ARHGAP1, MYO3B, SDC3, RHOBTB1, ROCK1, SDC2, SEMA3E, CDH1, ACTB, WASHC2C, ZYX, PAK3, SEMA3A,
ARPC3, ESPN, PRRX2, TENM2, ACTG1, FMNL1, NF2, EFNB2, SRGAP2, GAS7, RHOQ, RHOU, WWC2, CD302, ESM1, VAV3, WASF3, SCN4B, TIAM1, MAP1B, MYLK, IQGAP1, FAM110C, MYH10, THSD7A,
FYN, ARHGAP31, ROCK1P1, DIAPH2, INSR, F2R, NECTIN1, ARF6, CRMP1, ROCK2, SYNE2, FGD1, LIN7A, NCAM1, WASF1, PRSS12, ABI1, RAPH1, ROBO4, SYK, KNG1, CSF1, CELSR1, AKAP12, VAV1,
NOTCH1, MARCKS, RAB17, MYO15A, MYO1A, LIMK1, ADAP1, CDH5, KIRREL2, EPB41, CXCL12, RALGDS, LIMK2, SH2D3A, RND1, LCP2, CDCP1, EEF1A2, CDC42BPA, SEBOX, ARHGAP33, FLT4, GAP43, MMP9, HAS3,
WIPF2, CALM3, CALM2, CALM1, POPDC1, TENM1, OLIG3, OPHN1, RAP1GAP, STMN2, DCC, AMPH, VANGL2, EGFR, CD47, MYO5A, GRIN3A, FZD3, PALMD, TNNT1, IQGAP2, NDP, ARHGEF5, ACTR2, TTYH1,
NOTUM, MYL9, AMOT, TJP1, WASH7P, SMPX, APBB1IP, WASH6P, SYN1, TSPAN12, WASHC1, RRAS, PACSIN2, CD9, EMCN, EFNB3, PARM1, CD151, PTGER1, ELK4, FKBP15, FGF2, PSTPIP1, MOB1B, SRF,
LRFN2, CDC42EP4, EFS, RIPOR2, PTPN11, PFN3, DOCK1, DPYSL3, RAPGEF1, GPM6B, EPHA8, DNM2, NRP1, DAAM1, CDC42SE1, RHOJ, DAAM2, FAT3, PLS1, CDH11, FMN2, NHERF2, ARHGAP18, PARD6A, EXOC7,
STARD13, TNFRSF14, DIAPH1, AQP9, CLASP1, SH2B1, NGDN, LHX8, GRIN3B, PSD, SWAP70, RHOB, CDON, MAP1S, NCK2, EPHB2, ITGA2B, ASTN1, FZD1, PLS3, PTCH1, PTPN18, TMOD4, EVL, PLAU,
PACSIN1, NEBL, ESAM, FGFR1, CDC42SE2, TPM1, FLNA, ITGB1, SHANK3, ROBO1, SARM1, SYP, MMP24, HGF, NCK1, SPAST, FLT1, MOB1A, HLX, ELAVL3, RALA, FCGR2A, SCN3A, TENM4, CRK,
ALPG, SDCBP, SEPTIN6, ALPL, ARHGAP35, GRB7, ALPP, SGSM3, BMAL2, GFRA2, BOC, NET1, VWF, NTS, FMNL2, CBL, SIRPA, TUBA1A, SLC25A16, ACP3, HOXA4, NHERF1, ACTA1, AQR, NOSTRIN,
TGFB3, NEO1, SHANK1, SORT1, FAT2, TIAM2, FAT4, CD81, PDCL3, MMP2, PUM2, ITGA5, EFNA1, ARAP2, DOCK7, MET, RAB5A, TWF2, FAT1, CNTN2, DLL3, CAMK2N2, ARHGAP6, CDV3, RTN4,
ARHGEF17, AFDN, NLGN1, PIGB, SMURF1, LRPAP1, ARAP1, SHH

Gene list: filopodium
Thin, stiff protrusion extended by the leading edge of a motile cell such as a crawling fibroblast or amoeba, or an axonal or dendritic growth cone, or a dendritic shaft. (Gene Ontology, GO_0030175)
